RNA N6-methyladenosine methyltransferase complex
Rattus norvegicus, Gene Ontology annotations

A RNA methyltransferase complex that catalyzes the post-transcriptional methylation of adenosine to form N6-methyladenosine (m6A). In budding yeast, the MIS complex consists of Mum2p, Ime4p and Slz1p. In vertebrates, the complex consists of METTL3, METTL14 and associated components WTAP, ZC3H13, VIRMA, CBLL1/HAKAI and in some cases of RBM15 (RBM15 or RBM15B).

Identifier: GO:0036396
Synonyms: Mum2, Ime4, and Slz1 complex; WMM complex
Parent terms: is a methyltransferase complex
Aspect: cellular component
Evidence codes: IBA biological aspect of ancestor; IEA electronic annotation; ISO sequence orthology

Genes annotated directly (7):
- Mettl3 (methyltransferase 3, N6-adenosine-methyltransferase complex catalytic subunit): part of, IBA; IEA; ISO
- Virma (vir like m6A methyltransferase associated): part of, IBA; IEA; ISO
- Rbm15 (RNA binding motif protein 15): part of, ISO
- Trmt112 (tRNA methyltransferase activator subunit 11-2): part of, ISO
- Rbm15b (RNA binding motif protein 15B): part of, ISO
- Mettl4 (methyltransferase 4, N6-adenosine): part of, IEA
- Zc3h13 (zinc finger CCCH type containing 13): part of, IBA; ISO

Genes annotated directly: part of, IEA; ISO (4):
Cbll1 Mettl14 Mettl5 Wtap
